# BL2435 (MED1)

Organism: Homo sapiens
Source: Harmonizome dataset NURSA Protein Complexes
Set type: protein complex
Association: protein-protein complex associations by identification of protein in complex recovered using IP-MS
Measurement: protein complex by immuno-precipitation followed by mass spectrometry

Genes (85):
ACTB, ACTC1, ALDH16A1, CCT3, CLASP1, CLASP2, COIL, CSTF1, CSTF2, CSTF3, DCD, DDX39A, DDX5, DDX52, DIAPH3, DLAT, DNM2, DSP, EEA1, EEF1A1, EEF1A2, FNBP4, GTF2I, GTF3C5, HCFC1,
HLTF, HNRNPK, HNRNPU, HSP90AA1, HSP90AB1, HSPA1B, HSPA1L, HSPA5, HSPA6, HSPA8, KIF23, KPNA2, LDB2, LMNA, MAP1S, MATR3, MED12, MED23, MED4, MKI67, N4BP1, NOLC1, NOP56, NUMA1, PBRM1,
PCBP1, PCBP2, PHF8, POLR1A, POLR1C, POLR1E, POLR1G, PRDX6, PTBP1, RANGAP1, RBBP4, RBM15, RBM39, RFC1, RIF1, RPRD2, RRN3, RUVBL2, SCAF8, SLTM, SMARCC2, SYMPK, TCOF1, TOP1, TOP2A,
TOP2B, TRIP13, TUBA1B, TUBA3E, TUBB, TUBB4B, UBTF, WTAP, ZNF358, ZNF43
